regulation of gene silencing by regulatory ncRNA
Arabidopsis thaliana, Gene Ontology annotations

Any process that regulates the rate, frequency, or extent of gene silencing by RNA. Gene silencing by RNA is the process in which RNA molecules inactivate expression of target genes.

Identifier: GO:0060966
Parent terms: is a regulation of gene expression
Regulates: regulates regulatory ncRNA-mediated gene silencing
Child terms with annotated genes: regulation of regulatory ncRNA-mediated heterochromatin formation (1); negative regulation of gene silencing by regulatory ncRNA (4); regulation of regulatory ncRNA processing (6); regulation of post-transcriptional gene silencing by regulatory ncRNA (5)
Aspect: biological process
Evidence codes: IBA biological aspect of ancestor; IMP mutant phenotype; ISS sequence or structural similarity

Genes annotated directly (8):
- AT1G08910 (zinc ion binding protein): involved in, IMP PMID:27113777
- AT5G04395 (NAC transcription factor-like protein): involved in, IBA
- AT5G41580 (RING/U-box superfamily protein): involved in, IMP PMID:27113777
- DMS11 (Histidine kinase-, DNA gyrase B-, and HSP90-like ATPase family protein): involved in, IMP PMID:22555433
- MOM (ATP-dependent helicase family protein): involved in, IMP PMID:22346760; IMP PMID:27113777; IBA
- NAC050 (NAC domain containing protein 50): involved in, IMP PMID:26617990; IBA
- NAC052 (NAC domain containing protein 52): involved in, IMP PMID:26617990; IBA
- ROS3 (RNA-binding (RRM/RBD/RNP motifs) family protein): involved in, IMP PMID:18815596

Genes annotated directly: involved in, ISS (4):
AT4G24970, AT4G36270, AT5G50780, AT5G13130

Further genes annotated to more specific terms (11):
- EMB2770 (pre-mRNA splicing factor-like protein)
- emb1138 (DEAD box RNA helicase (RH3))
- AT1G09060 (JmjC domain protein JMJ24)
- BRM (transcription regulatory protein SNF2)
- AT3G47020 (F-box and associated interaction domains-containing protein)
- AT3G15140 (Polynucleotidyl transferase, ribonuclease H-like superfamily protein)
- RST1 (ARM repeat superfamily protein)
- CPL3
- AT2G45620 (Nucleotidyltransferase family protein)
- SGS3 (XS domain-containing protein / XS zinc finger domain-containing protein-like protein)
- AT1G54440 (Polynucleotidyl transferase, ribonuclease H fold protein with HRDC domain-containing protein)
